Organism: Bos taurus
Source: Gene Ontology annotations
Aspect: molecular function
Evidence codes: IBA biological aspect of ancestor; IEA electronic annotation; ISS sequence or structural similarity

Genes annotated directly (2):
- GPR3: enables, IBA
- S1PR1: enables, IEA; ISS; IBA

Genes annotated directly: enables, IEA (5):
S1PR5 S1PR2 SPHK2 S1PR3 S1PR4

GO term: sphingosine-1-phosphate receptor activity
Combining with the sphingolipid sphingosine-1-phosphate (S1P), and transmitting the signal across the membrane by activating an associated G-protein.
Identifier: GO:0038036
Synonyms: S1P receptor activity
Parent terms: is a bioactive lipid receptor activity
